toll-like receptor TLR6:TLR2 signaling pathway
Bos taurus, Gene Ontology annotations

The series of molecular signals initiated by a ligand binding of a heterodimeric TLR6:TLR2 complex, followed by transmission of the signal by the activated receptor, and ending with the regulation of a downstream cellular process, e.g. transcription.

Identifier: GO:0038124
Synonyms: TLR2:TLR6 signaling pathway; toll-like receptor TLR6:TLR2 signalling pathway
Parent terms: is a toll-like receptor signaling pathway
Aspect: biological process
Evidence codes: IEA electronic annotation

Genes annotated directly (2):
- RELA (RELA proto-oncogene, NF-kB subunit): involved in, IEA
- TLR6 (toll like receptor 6): involved in, IEA
